# tRNA (adenine) methyltransferase activity

Organism: Sus scrofa
Source: Gene Ontology annotations
Aspect: molecular function
Evidence codes: IEA electronic annotation

Catalysis of the reaction: S-adenosyl-L-methionine + tRNA = S-adenosyl-L-homocysteine + tRNA containing methyladenine.

Genes annotated directly (1):
- TRMT61B (tRNA methyltransferase 61B): enables, IEA

Further genes annotated to more specific terms (3):
TRMT10C, TRMT13, TRMT61A

Identifier: GO:0016426
Parent terms: is a tRNA methyltransferase activity; is a S-adenosylmethionine-dependent methyltransferase activity
Child terms with annotated genes: tRNA (cytidine(4)/adenine(4)-2'-O-ribose)-methyltransferase activity (1); tRNA (adenine(9)-N1)-methyltransferase activity (1); tRNA (adenine(58)-N1)-methyltransferase activity (2)
